TPP2 (Homo sapiens): relations recorded in curated interaction databases

TPP2 interacts with AAK1 (IntAct/BioGRID) [PMID 32707033]; ABCF3 (BioGRID) [PMID 33961781]; ADAM8 (BioGRID) [PMID 26344197]; ALOX5 (IntAct/BioGRID) [PMID 28514442, 33961781]; ANKRD39 (BioGRID) [PMID 33961781]; ARHGEF7 (BioGRID) [PMID 33961781]; BRCA1 (BioGRID) [PMID 26831064]; C10orf88 (BioGRID) [PMID 33961781]; C1orf35 (BioGRID) [PMID 33961781]; C6orf62 (BioGRID) [PMID 33961781]; CALM1 (BioGRID) [PMID 33961781]; CALM2 (BioGRID) [PMID 33961781]; CALM3 (BioGRID) [PMID 33961781]; CALML3 (BioGRID) [PMID 33961781]; CAPZB (BioGRID) [PMID 35271311]; CARNMT1 (IntAct/BioGRID) [PMID 26186194, 28514442, 33961781]; CCNF (BioGRID) [PMID 36114006]; CCR1 (BioGRID) [PMID 33961781]; CD74 (IntAct/BioGRID) [PMID 30833792]; CDH19 (BioGRID) [PMID 28514442, 33961781]; CDK2 (BioGRID) [PMID 21319273]; CHIA (IntAct/BioGRID) [PMID 26186194, 28514442, 33961781]; CILK1 (IntAct/BioGRID) [PMID 32707033]; CSE1L (BioGRID) [PMID 26344197, 35831314]; CYP1A1 (IntAct/BioGRID) [PMID 26186194, 28514442, 33961781].
TPP2 interacts with DENND2D (IntAct/BioGRID) [PMID 26186194, 28514442, 33961781]; DOK3 (IntAct/BioGRID) [PMID 26186194, 28514442, 33961781]; EFTUD2 (BioGRID) [PMID 28515276]; EGFR (IntAct/BioGRID) [PMID 34591612]; EHHADH (IntAct/BioGRID) [PMID 25416956, 31515488]; EIF3B (BioGRID) [PMID 35271311]; EPB41L5 (BioGRID) [PMID 33961781]; FAM133A (BioGRID) [PMID 33961781]; FBXL17 (BioGRID) [PMID 31560077]; FTSJ3 (BioGRID) [PMID 33961781]; GTF2E2 (IntAct/BioGRID) [PMID 28514442, 33961781]; HDAC2 (BioGRID) [PMID 35271311]; HK2 (BioGRID) [PMID 26344197]; HLA-B (IntAct) [PMID 17353931]; HNF4A (BIND) [PMID 14988562]; HPCA (BioGRID) [PMID 33961781]; ISCA1 (BioGRID) [PMID 33961781]; KBTBD4 (BioGRID) [PMID 33417871]; KBTBD7 (IntAct/BioGRID) [PMID 28514442, 33961781]; KLHL36 (IntAct/BioGRID) [PMID 28514442, 33961781]; LRRK2 (IntAct) [PMID 31046837]; LYN (IntAct/BioGRID) [PMID 31980649]; MAP1LC3B (BioGRID) [PMID 33545068]; MAPT (IntAct) [PMID 35063084]; MAX (BIND) [PMID 12808131].
TPP2 interacts with MCC (IntAct) [PMID 17353931]; MSH2 (BioGRID) [PMID 26344197]; MTNR1A (IntAct/BioGRID) [PMID 26514267]; MYC (BIND) [PMID 12808131]; NAA40 (IntAct/BioGRID) [PMID 28514442, 33961781]; NANOG (BioGRID) [PMID 26687479]; NCALD (BioGRID) [PMID 33961781]; NTNG1 (BioGRID) [PMID 33961781]; NTRK1 (BioGRID) [PMID 25921289]; NTRK3 (IntAct/BioGRID) [PMID 32707033]; NUDCD2 (BioGRID) [PMID 32665550]; NXF1 (BioGRID) [PMID 22658674]; OR10H1 (BioGRID) [PMID 33961781]; P2RY6 (IntAct/BioGRID) [PMID 30833792]; PAK4 (IntAct) [PMID 29100370]; PCDHGB4 (IntAct/BioGRID) [PMID 28514442, 33961781]; PDPK1 (IntAct/BioGRID) [PMID 32707033]; PLEKHA4 (BioGRID) [PMID 31091453]; PLOD2 (BioGRID) [PMID 22863883]; POLB (IntAct/BioGRID) [PMID 25416956, 25910212, 31515488]; POU5F1 (BioGRID) [PMID 26687479]; PPP1R12A (BioGRID) [PMID 22863883]; PPP1R12B (BioGRID) [PMID 33961781]; PPP1R16A (IntAct/BioGRID) [PMID 25416956, 31515488]; PPP1R21 (BioGRID) [PMID 33961781].
TPP2 interacts with PRKN (BioGRID) [PMID 35256949, 35509820]; PSPC1 (BioGRID) [PMID 35271311]; PTPRD (IntAct/BioGRID) [PMID 27880917]; RALB (IntAct/BioGRID) [PMID 28514442, 33961781]; RC3H2 (BioGRID) [PMID 30209976]; RIGI (BioGRID) [PMID 32513696]; RIN3 (IntAct/BioGRID) [PMID 32552912]; RIPK1 (IntAct/BioGRID) [PMID 31980649]; RPL35A (BioGRID) [PMID 33961781]; RRP8 (BioGRID) [PMID 33961781]; SCLT1 (IntAct/BioGRID) [PMID 26638075]; SCYL2 (BioGRID) [PMID 35271311]; SELENBP1 (BioGRID) [PMID 33961781]; SIRT7 (BioGRID) [PMID 22586326]; SMARCB1 (IntAct) [PMID 30108113]; SNCA (BioGRID) [PMID 36634849]; SNRNP27 (IntAct/BioGRID) [PMID 28514442, 33961781]; SNX2 (BioGRID) [PMID 35271311]; SPDL1 (BioGRID) [PMID 30258100]; SURF6 (BioGRID) [PMID 33961781]; TAF1 (BIND) [PMID 12808131]; TAS2R31 (BioGRID) [PMID 33961781]; TERF2 (BioGRID) [PMID 35271311]; TIPRL (BioGRID) [PMID 26344197]; TMEM69 (BioGRID) [PMID 33961781].
TPP2 interacts with TP53 (BioGRID) [PMID 32807901]; TRIM28 (BioGRID) [PMID 29955894]; TRIM47 (BioGRID) [PMID 22863883]; TRIM67 (BioGRID) [PMID 36215168]; TSSK1B (IntAct/BioGRID) [PMID 32707033]; TUBA8 (BioGRID) [PMID 25416956]; TUBB (BioGRID) [PMID 34079125]; VDR (BioGRID) [PMID 33961781]; WFDC1 (BioGRID) [PMID 33961781]; XPO5 (BioGRID) [PMID 35831314]; ZDHHC5 (IntAct) [PMID 31402609]; ZNF512B (BioGRID) [PMID 33961781]; ZNF75A (BioGRID) [PMID 33961781]; ZRANB1 (BioGRID) [PMID 33853758, 35944360].